# Gerontoplast

Organism: Homo sapiens
Source: Harmonizome dataset COMPARTMENTS Text-mining Protein Localization Evidence Scores 2025
Set type: cellular component
Association: protein-cellular component associations from automated text-mining of biomedical literature
Measurement: association by text-mining

A plastid found in senescing, formerly green tissues that is derived from a chloroplast that undergoes an organized developmental program of senescence. (Gene Ontology, GO_0034400)

Genes (119):
- DET1 (DET1 partner of COP1 E3 ubiquitin ligase)
- CCL14 (C-C motif chemokine ligand 14)
- YME1L1 (YME1 like 1 ATPase)
- PRH1 (proline rich protein HaeIII subfamily 1)
- PRH2 (proline rich protein HaeIII subfamily 2)
- AZIN2 (antizyme inhibitor 2)
- GLIS3 (GLIS family zinc finger 3)
- CCL13 (C-C motif chemokine ligand 13)
- SAMM50 (SAMM50 sorting and assembly machinery component)
- AKR1C1 (aldo-keto reductase family 1 member C1)
- CYP26A1 (cytochrome P450 family 26 subfamily A member 1)
- FDX1 (ferredoxin 1)
- DDB1 (damage specific DNA binding protein 1)
- AOC1 (amine oxidase copper containing 1)
- CLPS (colipase)
- GLUL (glutamate-ammonia ligase)
- ZNF644 (zinc finger protein 644)
- GGPS1 (geranylgeranyl diphosphate synthase 1)
- PRPF19 (pre-mRNA processing factor 19)
- TM2D2 (TM2 domain containing 2)
- BFSP2 (beaded filament structural protein 2)
- CHMP1B (charged multivesicular body protein 1B)
- MARS1 (methionyl-tRNA synthetase 1)
- CCL16 (C-C motif chemokine ligand 16)
- GABARAPL2 (GABA type A receptor associated protein like 2)
- CHMP1A (charged multivesicular body protein 1A)
- GABARAPL1 (GABA type A receptor associated protein like 1)
- MAP1LC3B2 (microtubule associated protein 1 light chain 3 beta 2)
- CCL15 (C-C motif chemokine ligand 15)
- GGH (gamma-glutamyl hydrolase)
- STUB1 (STIP1 homology and U-box containing protein 1)
- ATG4A (autophagy related 4A cysteine peptidase)
- HLA-DRB5 (major histocompatibility complex, class II, DR beta 5)
- UGP2 (UDP-glucose pyrophosphorylase 2)
- ST13 (ST13 Hsp70 interacting protein)
- SLC25A21 (solute carrier family 25 member 21)
- UBQLN3 (ubiquilin 3)
- MLF1 (myeloid leukemia factor 1)
- CUL4B (cullin 4B)
- HSPD1 (heat shock protein family D (Hsp60) member 1)
- MORC1 (MORC family CW-type zinc finger 1)
- ANKZF1 (ankyrin repeat and zinc finger peptidyl tRNA hydrolase 1)
- ATP11A (ATPase phospholipid transporting 11A)
- HPD (4-hydroxyphenylpyruvate dioxygenase)
- ATG7 (autophagy related 7)
- THOP1 (thimet oligopeptidase 1)
- HSPA14 (heat shock protein family A (Hsp70) member 14)
- CUL4A (cullin 4A)
- APEX1 (apurinic/apyrimidinic endodeoxyribonuclease 1)
- ATG4B (autophagy related 4B cysteine peptidase)
- EXOSC1 (exosome component 1)
- LTN1 (listerin E3 ubiquitin protein ligase 1)
- WIPI1 (WD repeat domain, phosphoinositide interacting 1)
- SP100 (SP100 nuclear body protein)
- SLC25A28 (solute carrier family 25 member 28)
- GNMT (glycine N-methyltransferase)
- UBQLN4 (ubiquilin 4)
- KDM4D (lysine demethylase 4D)
- CLEC5A (C-type lectin domain containing 5A)
- CLPP (caseinolytic mitochondrial matrix peptidase proteolytic subunit)
- MPC1 (mitochondrial pyruvate carrier 1)
- EEF1A2 (eukaryotic translation elongation factor 1 alpha 2)
- TGM2 (transglutaminase 2)
- ACAA1 (acetyl-CoA acyltransferase 1)
- HSPBP1 (HSPA (Hsp70) binding protein 1)
- ATG4C (autophagy related 4C cysteine peptidase)
- FBN1 (fibrillin 1)
- MYBPH (myosin binding protein H)
- ATG4D (autophagy related 4D cysteine peptidase)
- SNPH (syntaphilin)
- MSMB (microseminoprotein beta)
- EBF3 (EBF transcription factor 3)
- TPSAB1 (tryptase alpha/beta 1)
- PRKCSH (PRKCSH beta subunit of glucosidase II)
- DNAL1 (dynein axonemal light chain 1)
- SUMO4 (small ubiquitin like modifier 4)
- AANAT (aralkylamine N-acetyltransferase)
- TIMM17A (translocase of inner mitochondrial membrane 17A)
- ADCY6 (adenylate cyclase 6)
- RHOT2 (ras homolog family member T2)
- AGL (amylo-alpha-1,6-glucosidase and 4-alpha-glucanotransferase)
- MYRF (myelin regulatory factor)
- HSP90AB1 (heat shock protein 90 alpha family class B member 1)
- HSP90AA1 (heat shock protein 90 alpha family class A member 1)
- EFEMP1 (EGF-like fibulin extracellular matrix protein 1)
- LOX (lysyl oxidase)
- FDXR (ferredoxin reductase)
- SLC25A5 (solute carrier family 25 member 5)
- EEF1A1 (eukaryotic translation elongation factor 1 alpha 1)
- HSPA4 (heat shock protein family A (Hsp70) member 4)
- PREB (prolactin regulatory element binding)
- VDAC2 (voltage dependent anion channel 2)
- TRIM31 (tripartite motif containing 31)
- ADCY10 (adenylate cyclase 10)
- NRIP1 (nuclear receptor interacting protein 1)
- NPLOC4 (NPL4 homolog, ubiquitin recognition factor)
- SLC25A6 (solute carrier family 25 member 6)
- PIF1 (PIF1 5'-to-3' DNA helicase)
- LOC102724560 (cystathionine beta-synthase like)
- UBQLN1 (ubiquilin 1)
- ADCY5 (adenylate cyclase 5)
- ATAD1 (ATPase family AAA domain containing 1)
- EIF1 (eukaryotic translation initiation factor 1)
- GH1 (growth hormone 1)
- PSMD4 (proteasome 26S subunit ubiquitin receptor, non-ATPase 4)
- TGM1 (transglutaminase 1)
- SERPINA4 (serpin family A member 4)
- ACAA2 (acetyl-CoA acyltransferase 2)
- MIURF (mitochondrial elongation factor 1 upstream open reading frame)
- ABCA3 (ATP binding cassette subfamily A member 3)
- ZNF346 (zinc finger protein 346)
- MAML2 (mastermind like transcriptional coactivator 2)
- FBF1 (Fas binding factor 1)
- AASDH (aminoadipate-semialdehyde dehydrogenase)
- OXA1L (OXA1L mitochondrial inner membrane insertase)
- MAML3 (mastermind like transcriptional coactivator 3)
- ABCC3 (ATP binding cassette subfamily C member 3)
- ABCC4 (ATP binding cassette subfamily C member 4 (PEL blood group))
- CLDN1 (claudin 1)

Link: http://amigo.geneontology.org/amigo/term/GO:0034400
